Organism: Caenorhabditis elegans
Source: Gene Ontology annotations
Aspect: biological process
Further genes annotated only to more specific terms: 313
Evidence codes: IBA biological aspect of ancestor; IEA electronic annotation; IMP mutant phenotype

Genes annotated directly (12):
- asd-1 (RRM domain-containing protein): involved in, IEA; IBA
- ceh-30 (Homeobox protein ceh-30): involved in, IMP PMID:18056428
- dig-1 (Mesocentin): involved in, IMP PMID:10409513
- fox-1 (Sex determination protein fox-1): involved in, IEA; IBA
- lin-5 (Spindle apparatus protein lin-5): involved in, IMP PMID:7262539
- mcm-4 (DNA replication licensing factor mcm-4): involved in, IMP PMID:7262539
- ptp-3 (Tyrosine-protein phosphatase Lar-like;protein-tyrosine-phosphatase): involved in, IMP PMID:11959824; IBA
- sel-12 (Presenilin sel-12): involved in, IMP PMID:10917532; IEA
- spn-4 (RRM domain-containing protein): involved in, IEA; IBA
- unc-130 (Forkhead box protein unc-130): involved in, IMP PMID:11018015
- unc-83 (KASH domain-containing protein;Nuclear migration protein unc-83): involved in, IMP PMID:7262539
- unc-84 (Nuclear migration and anchoring protein unc-84): involved in, IMP PMID:7262539

Genes annotated directly: involved in, IBA (22):
- pax-3 (Paired box protein 3 homolog)
- itx-1 (InTestinal NeureXin-like)
- unc-53 (Adapter protein unc-53;Calponin-homology (CH) domain-containing protein)
- gfrl-1 (GDNF/GAS1 domain-containing protein)
- vab-23 (C4H2-type domain-containing protein)
- imph-1 (K Homology domain-containing protein)
- nhr-91 (Nuclear hormone receptor family member nhr-91)
- dlg-1 (Disks large homolog 1)
- T19D12.6 (Laminin G domain-containing protein)
- nlr-1 (Neurexin like receptor 1)
- ZK930.2 (C4H2-type domain-containing protein)
- nrx-1 (Neurexin-3-beta)
- nrsn-1 (uncharacterized protein)
- sma-6 (Serine/threonine-protein kinase receptor sma-6)
- daf-1 (Cell surface receptor daf-1)
- F11E6.8 (Protein kinase domain-containing protein;Serine-threonine/tyrosine-protein kinase catalytic domain-containing protein)
- ldb-1 (LIM domain-binding protein 1;LIM interaction domain-containing protein)
- svh-2 (Tyrosine-protein kinase receptor svh-2)
- apr-1 (Adenomatous polyposis coli protein;Adenomatous polyposis coli protein-related protein 1)
- ppt-1 (Palmitoyl-protein thioesterase 1)
- swsn-6 (Actin-related protein 4)
- bam-2 (Neurexin-related protein bam-2)

Genes annotated directly: involved in, IEA (4):
- crb-1 (uncharacterized protein)
- ceh-36 (Homeobox protein ceh-36)
- ceh-54 (Homeobox domain-containing protein)
- unc-42 (Homeobox protein unc-42)

GO term: nervous system development
The process whose specific outcome is the progression of nervous tissue over time, from its formation to its mature state.
Identifier: GO:0007399
Parent terms: is a system development; is a animal gross anatomical part developmental process
Child terms with annotated genes: synapse assembly (22); central nervous system development (27); nerve development (4); neurogenesis (292); determination of left/right asymmetry in nervous system (10); branching morphogenesis of a nerve (2)
